PMC3824660 F2
Homo sapiens, Enrichr library PFOCR Pathways 2023

Study: PMC3824660
Set type: genes read from a pathway figure of a published paper
Resource: https://pfocr.wikipathways.org/

Genes (9):
- ATF4 (activating transcription factor 4)
- BNIP3 (BCL2 interacting protein 3)
- IRS1 (insulin receptor substrate 1)
- MTOR (mechanistic target of rapamycin kinase)
- PDK1 (pyruvate dehydrogenase kinase 1)
- PTEN (phosphatase and tensin homolog)
- RHEB (Ras homolog, mTORC1 binding)
- TSC1 (TSC complex subunit 1)
- TSC2 (TSC complex subunit 2)
